Organism: Sus scrofa
Source: Gene Ontology annotations
Aspect: biological process
Evidence codes: IEA electronic annotation

Genes annotated directly (1):
- ARX (aristaless related homeobox): involved in, IEA

GO term: intestinal type G enteroendocrine cell differentiation
The process in which relatively unspecialized cells acquire specialized structural and/or functional features of an intestinal type G enteroendocrine cell. Intestinal type G enteroendocrine cells are found in the stomach and duodenum and are responsible for the secretion of gastrin and enkephalin.
Identifier: GO:7770021
Parent terms: is a enteroendocrine cell differentiation; is a neuroendocrine cell differentiation
